Transcription factor: ZNF22 (zinc finger protein 22)
Species: Homo sapiens
Database: ChEA3 tissue library, innate immunity
Content: genes co-expressed with the factor in samples of this tissue

Co-expressed genes (300):
SP4 LANCL1 SET HNRNPR ATP8A1 DDX50 SKA2 AASDHPPT SEPTIN7 MATR3 SRSF10 MACIR SMARCE1 ALKBH8 L3MBTL3 HNRNPDL CEP290 SETBP1 ANKIB1 EFCAB7 ATXN7L3B VTA1 DDX1 SLC12A2 BEND5
NFYB CHML UFSP2 RANBP6 MAP1A HMGB1 GSPT2 DCK ZFTA NAP1L4 NUDCD2 ZBTB18 KLF12 MAPK8 ZNF770 RSBN1 KLHL9 WDR48 TSN CETN3 HSF2 HLTF KIFAP3 MAGEH1 PDIK1L
DENND5B ZFP1 PTPRS TMEM14A ZNF260 VASH2 TMTC4 CBX3 SLC25A4 OARD1 STMN1 VBP1 AZIN1 NKAPD1 CUL4B PARP2 SMC3 SOX4 DIPK2A DENR NONO SNW1 PRKAR2B DAAM1 MCC
RAB39B YPEL1 TP53BP1 SERBP1 ZNF286A PCNX4 ANKRD26 EIF4ENIF1 PATZ1 ZNF558 HNRNPA0 RBMX PTK7 TCF3 ZNF334 KLHL13 ZDHHC17 CELF2 ZNF606 NUDT21 TCF4 DDX6 CD200 TMEM170A DHX40
MAP9 HMGN1 NUCKS1 AFF3 USP47 PLEKHG1 SEPTIN2 BCKDHB ATRX EID1 FUBP1 HBS1L CBX1 UBE2V2 SENP2 NEDD1 TRIM37 SUCO MOB1B ATAD1 ARGLU1 E2F5 HDAC2 IFT52 BRD3OS
DCUN1D4 CASD1 NAP1L1 ZNHIT6 BTBD10 OGA OBI1 SENP6 GAB1 NSD3 SLAIN1 FNBP1L YWHAZ CEP97 HACE1 ADD1 AP2B1 SEC61A2 LDLRAD4 DMTF1 CFAP97 CBX5 GET1 INSYN2A RAB9B
CADM4 CLASP1 CCP110 RCN2 TPR DACH1 ARPP19 DDHD2 JRKL RNF144A ZNF181 EPHA7 HNRNPA2B1 IGSF3 PDS5B RAD17 CCDC112 DACT1 KIF3A RP11-382A20.3 ATXN10 MPP2 WASF1 KDM1A UBA5
KRAS SRP9 ZEB1 PHF14 TCEA1P2 SCRN1 RNF20 KIF26B LSM14A LRRN3 PLCXD2 FYN RUFY3 ZNF532 TOP2B PHF6 TMEM8B CHD3 SDK2 MSL1 PDCD4 ZNF772 CSDE1 UBE2E3 CFAP298
LZTFL1 ABCB6 B3GALNT1 MBOAT2 MRFAP1L1 GPM6B FBXO3 RPAIN TMEM263 HNRNPU PAIP2B HNRNPA1 CAMK4 HTATSF1 ZNF608 TRMT11 NAP1L5 NEIL2 CWC27 CEBPG SNAPC3 KCNK10 PMS2 CDK5R1 SMARCA5
NEK1 ADGRB3 ZNF711 PRKCI ZMYND11 PSIP1 ADAM22 ENO1 CTPS2 SMARCA1 PGM1 PAFAH1B1 MAGEF1 MTERF4 ADGRA3 ABI2 PIK3R3 DMD STAU2 CASC3 CDKN1B UBE3A TAF9B ZNF292 PDZRN3
MOXD1 AKAP9 ROBO1 CCDC191 JAM3 UBE2QL1 GNG2 RBM6 ZFP90 ZNF512 CLASP2 DPP10 DIPK1B KLHL23 MAPK10 PTPN11 DZIP3 MAGI3 NAPB CASK LZIC FAM117B NUDT11 ANKRD12 TCAF1
SLC4A4 TSPYL4 GRIA3 STRBP CDH2 KIF21A ODF2 ST8SIA1 CD24 RALGPS1 DHTKD1 ANP32E SLC35F1 KLHDC2 TMOD2 RFX3 FAM171A1 AC011043.1 KCTD3 NPR2 KIAA1549L DCLK2 ECE1 PPP2R5E AUTS2
